positive regulation of myotube differentiation
Canis lupus familiaris, Gene Ontology annotations

Any process that activates, maintains or increases the frequency, rate or extent of myotube differentiation. Myotube differentiation is the process in which a relatively unspecialized cell acquires specialized features of a myotube cell. Myotubes are multinucleated cells that are formed when proliferating myoblasts exit the cell cycle, differentiate and fuse.

Identifier: GO:0010831
Parent terms: is a regulation of myotube differentiation; is a positive regulation of striated muscle cell differentiation
Regulates: positively regulates myotube differentiation
Child terms with annotated genes: positive regulation of skeletal muscle fiber differentiation (1)
Aspect: biological process
Evidence codes: IEA electronic annotation; ISS sequence or structural similarity

Genes annotated directly (1):
- MAPK14 (mitogen-activated protein kinase 14): involved in, ISS

Genes annotated directly: involved in, IEA (6):
ATP11A, RBM24, MAML1, PIEZO1, MYOG, MMP14

Further genes annotated to more specific terms (1):
- CYP26B1 (cytochrome P450 family 26 subfamily B member 1)
